Organism: Rattus norvegicus
Source: Gene Ontology annotations
Aspect: biological process
Evidence codes: IEA electronic annotation; ISO sequence orthology

Genes annotated directly (3):
- Pltp (phospholipid transfer protein): involved in, ISO
- Nr1h2 (nuclear receptor subfamily 1, group H, member 2): involved in, ISO
- Abca1 (ATP binding cassette subfamily A member 1): involved in, IEA; ISO

GO term: positive regulation of high-density lipoprotein particle assembly
Any process that increases the frequency, rate, or extent of high-density lipoprotein particle assembly. High-density lipoprotein particle assembly is the aggregation and arrangement of proteins and lipids to form a high-density lipoprotein particle.
Identifier: GO:0090108
Parent terms: is a positive regulation of protein-containing complex assembly; is a positive regulation of multicellular organismal process; is a regulation of high-density lipoprotein particle assembly
Regulates: positively regulates high-density lipoprotein particle assembly
